Spemann organizer formation
Rattus norvegicus, Gene Ontology annotations

Formation of the specialized region on the dorsalmost side of the embryo that acts as the main signaling center establishing the vertebrate body plan.

Identifier: GO:0060061
Synonyms: Spemann's organizer formation; Spemann-Mangold organizer formation
Parent terms: is a anatomical structure formation involved in morphogenesis; part of developmental induction
Child terms with annotated genes: Spemann organizer formation at the anterior end of the primitive streak (1)
Aspect: biological process
Evidence codes: IBA biological aspect of ancestor; IEA electronic annotation; ISO sequence orthology

Genes annotated directly (3):
- C12h12orf43 (similar to human chromosome 12 open reading frame 43): involved in, IBA
- Wnt1 (Wnt family member 1): involved in, IEA; ISO
- Fzd5 (frizzled class receptor 5): involved in, ISO

Further genes annotated to more specific terms (1):
- Wnt3 (Wnt family member 3)
